Regulation of Opsin-Mediated Signaling Pathway (GO:0022400)
Homo sapiens, Enrichr library GO Biological Process 2026

Set type: genes annotated to a Gene Ontology biological process
Resource: http://www.geneontology.org/

Genes (9):
CAMKMT, GRK1, NMT1, NMT2, GRK7, GUCY2D, GUCY2F, GRK4, GNAT1
